# iron metabolism disease

Organism: Saccharomyces cerevisiae S288C
Source: Alliance of Genome Resources disease annotations
Evidence codes: IEA electronic annotation; ISS sequence or structural similarity

Disorders in the processing of iron in the body: its absorption, transport, storage, and utilization. (From Mosby's Medical, Nursing, & Allied Health Dictionary, 4th ed)

Associated genes (6):
- ECM38 (gamma-glutamyltransferase): marker via orthology, IEA based on Ggt1 (Rno)
- GTT2 (glutathione transferase GTT2): implicated via orthology, IEA based on GSTT1 (Hsa)
- SMF1 (divalent metal ion transporter SMF1): implicated via orthology, IEA based on SLC11A2 (Hsa)
- SMF2 (divalent metal ion transporter SMF2): implicated via orthology, IEA based on SLC11A2 (Hsa)
- SMF3 (putative divalent metal ion transporter SMF3): implicated via orthology, IEA based on SLC11A2 (Hsa)
- YFH1 (ferroxidase): implicated, ISS based on FTL (Hsa) PMID:15130665

Further genes annotated to more specific terms (23):
- HSV2 (phosphatidylinositol-3,5-bisphosphate binding protein HSV2)
- GLR1 (glutathione-disulfide reductase GLR1)
- HEM1 (5-aminolevulinate synthase)
- ACP1 (acyl carrier protein)
- CAB3 (phosphopantothenoylcysteine decarboxylase complex subunit CAB3)
- CAB4 (putative pantetheine-phosphate adenylyltransferase)
- HMX1 (Hmx1p)
- VHS3 (phosphopantothenoylcysteine decarboxylase complex subunit VHS3)
- VPS70 (putative zinc metalloprotease)
- ESA1 (NuA4 histone acetyltransferase complex catalytic subunit ESA1)
- ATG18 (phosphoinositide binding protein ATG18)
- TRE2 (putative zinc metalloprotease)
- CAT2 (carnitine O-acetyltransferase CAT2)
- SIS2 (phosphopantothenoylcysteine decarboxylase complex subunit SIS2)
- TRE1 (Tre1p)
- CAB1 (pantothenate kinase)
- CCC2 (Cu(2+)-transporting P-type ATPase CCC2)
- HEM2 (porphobilinogen synthase HEM2)
- PAN1 (actin cytoskeleton-regulatory complex protein PAN1)
- BCS1 (bifunctional AAA family ATPase chaperone/translocase BCS1)
- IRS4 (Irs4p)
- CAB5 (putative dephospho-CoA kinase)
- BOR1 (Bor1p)

Identifier: DOID:2351
Synonyms: disorder of iron metabolism; iron disorder; iron metabolism disorder; iron metabolism disorders
Parent terms: is a mineral metabolism disease
Child terms with annotated genes: neurodegeneration with brain iron accumulation (12); iron deficiency anemia (9); Iron Overload (7)
